# Leuprolide

Organism: Homo sapiens
Source: Harmonizome dataset DrugBank Drug Targets
Set type: drug
Association: protein-drug associations by manual literature curation
Measurement: association by literature curation

An oligopeptide comprising pyroglutamyl, histidyl, tryptophyl, seryl, tyrosyl, D-leucyl, leucyl, arginyl, and N-ethylprolinamide residues joined in sequence. It is a synthetic nonapeptide analogue of gonadotropin-releasing hormone, and is used as a subcutaneous hydrogel implant (particularly as the acetate salt) for the treatment of prostate cancer and for the suppression of gonadal sex hormone production in children with central precocious puberty. (Chemical Entities of Biological Interest Ontology, CHEBI_6427)

Genes (1):
- GNRHR (gonadotropin releasing hormone receptor)

Link: http://www.drugbank.ca/drugs/DB00007
